FOXI1 (Homo sapiens): relations recorded in curated interaction databases

FOXI1 interacts with ANKRD10 (IntAct/BioGRID) [PMID 32296183]; APP (BioGRID) [PMID 21832049]; ARID1A (IntAct/BioGRID) [PMID 35140242]; ARID1B (IntAct/BioGRID) [PMID 35140242]; ARID4B (IntAct/BioGRID) [PMID 35140242]; ARSA (IntAct/BioGRID) [PMID 32296183]; ASXL2 (IntAct/BioGRID) [PMID 35140242]; ATP23 (IntAct/BioGRID) [PMID 32296183]; BATF2 (IntAct/BioGRID) [PMID 32296183]; BCL7A (IntAct/BioGRID) [PMID 35140242]; BCL7C (IntAct/BioGRID) [PMID 35140242]; BCL9 (IntAct/BioGRID) [PMID 35140242]; BCOR (IntAct/BioGRID) [PMID 35140242]; BRD7 (IntAct/BioGRID) [PMID 35140242]; COPS6 (IntAct/BioGRID) [PMID 21145461]; CREBBP (IntAct/BioGRID) [PMID 35140242]; CSTF2T (IntAct/BioGRID) [PMID 32296183]; DDX39A (IntAct/BioGRID) [PMID 25609649]; DPF1 (IntAct/BioGRID) [PMID 35140242]; DPF2 (IntAct/BioGRID) [PMID 35140242]; DTX2 (IntAct/BioGRID) [PMID 32296183]; EP300 (IntAct/BioGRID) [PMID 35140242]; FAM168B (IntAct/BioGRID) [PMID 32296183]; FAM83A (IntAct/BioGRID) [PMID 32296183]; FASN (IntAct/BioGRID) [PMID 25609649].
FOXI1 interacts with FBRS (IntAct/BioGRID) [PMID 35140242]; FBRSL1 (IntAct/BioGRID) [PMID 35140242]; FOXC1 (IntAct/BioGRID) [PMID 35140242]; FOXI2 (IntAct/BioGRID) [PMID 25609649]; FOXP1 (IntAct/BioGRID) [PMID 35140242]; FOXP4 (IntAct/BioGRID) [PMID 35140242]; GSE1 (IntAct/BioGRID) [PMID 35140242]; HEATR1 (IntAct/BioGRID) [PMID 25609649]; HGS (IntAct/BioGRID) [PMID 32296183]; HSF4 (IntAct/BioGRID) [PMID 32296183]; JMJD7 (IntAct/BioGRID) [PMID 32296183]; KAT6A (BioGRID) [PMID 35140242]; KDM2B (IntAct/BioGRID) [PMID 35140242]; KDM6A (IntAct/BioGRID) [PMID 35140242]; KMT2C (IntAct/BioGRID) [PMID 35140242]; KMT2D (IntAct/BioGRID) [PMID 35140242]; KRTAP19-1 (IntAct/BioGRID) [PMID 32296183]; KRTAP19-7 (IntAct/BioGRID) [PMID 32296183]; MAGED1 (IntAct/BioGRID) [PMID 32296183]; MLLT10 (IntAct/BioGRID) [PMID 32296183]; NCOA3 (IntAct/BioGRID) [PMID 35140242]; NCOR2 (IntAct/BioGRID) [PMID 35140242]; NFIA (IntAct/BioGRID) [PMID 35140242]; NFIB (IntAct) [PMID 35140242]; NFIC (IntAct) [PMID 35140242].
FOXI1 interacts with NFKBID (IntAct/BioGRID) [PMID 32296183]; PAGR1 (IntAct/BioGRID) [PMID 35140242]; PAX5 (BioGRID) [PMID 35140242]; PAXIP1 (IntAct/BioGRID) [PMID 35140242]; PCGF1 (IntAct/BioGRID) [PMID 35140242]; PDS5A (IntAct/BioGRID) [PMID 25609649]; PFDN4 (IntAct/BioGRID) [PMID 35140242]; PIN1 (IntAct/BioGRID) [PMID 32296183]; PRR12 (IntAct/BioGRID) [PMID 35140242]; RAMAC (IntAct/BioGRID) [PMID 32296183]; RCOR3 (IntAct/BioGRID) [PMID 35140242]; RING1 (IntAct/BioGRID) [PMID 35140242]; RNF2 (IntAct/BioGRID) [PMID 35140242]; SATB1 (IntAct/BioGRID) [PMID 35140242]; SATB2 (IntAct/BioGRID) [PMID 35140242]; SMARCA2 (IntAct/BioGRID) [PMID 35140242]; SMARCD1 (IntAct/BioGRID) [PMID 35140242]; SMARCD2 (IntAct/BioGRID) [PMID 35140242]; SMPD4 (IntAct/BioGRID) [PMID 25609649]; TBL1X (IntAct/BioGRID) [PMID 35140242]; TCF7L2 (IntAct/BioGRID) [PMID 35140242]; TEKT5 (IntAct/BioGRID) [PMID 32296183]; TENT5B (IntAct/BioGRID) [PMID 32296183]; TLE1 (IntAct/BioGRID) [PMID 35140242]; TLE3 (IntAct/BioGRID) [PMID 35140242].
FOXI1 interacts with TLE4 (IntAct/BioGRID) [PMID 35140242]; TLE5 (IntAct/BioGRID) [PMID 35140242]; TOMM40 (IntAct/BioGRID) [PMID 25609649]; TRIM24 (IntAct/BioGRID) [PMID 25609649]; TRIM33 (IntAct/BioGRID) [PMID 25609649]; TRPS1 (IntAct/BioGRID) [PMID 35140242]; UFSP1 (IntAct/BioGRID) [PMID 32296183]; USP54 (IntAct/BioGRID) [PMID 32296183]; VARS1 (IntAct/BioGRID) [PMID 25609649]; VBP1 (IntAct/BioGRID) [PMID 35140242]; VPS37C (IntAct/BioGRID) [PMID 32296183]; WDR25 (IntAct/BioGRID) [PMID 32296183]; WWOX (IntAct/BioGRID) [PMID 32296183]; YAP1 (IntAct/BioGRID) [PMID 35044719]; ZFHX4 (IntAct/BioGRID) [PMID 35140242]; ZNF503 (IntAct/BioGRID) [PMID 35140242]; ZNF536 (IntAct/BioGRID) [PMID 35140242]; ZNF608 (IntAct/BioGRID) [PMID 35140242]; ZNF609 (IntAct/BioGRID) [PMID 35140242]; ZNF703 (IntAct/BioGRID) [PMID 35140242].